Gene list: PMC6533287 F5
Species: Homo sapiens
Database: Enrichr library PFOCR Pathways 2023
Study: PMC6533287
Set type: genes read from a pathway figure of a published paper
Resource: https://pfocr.wikipathways.org/

Genes (16):
GRB2 DEPTOR MLST8 PTEN IRS1 TBC1D7 INS2 GRB10 PDK1 MTOR INS TSC2 RICTOR SGK1 TSC1 RHEB
